Organism: Homo sapiens
Source: Gene Ontology annotations
Aspect: biological process
Evidence codes: ISS sequence or structural similarity

Genes annotated directly (1):
- SHISA7 (shisa family member 7): involved in, ISS

GO term: regulation of GABA-A receptor activity
Any process that modulates the frequency, rate or extent of GABA-A receptor activity.
Identifier: GO:0106040
Parent terms: is a regulation of signaling receptor activity
